# Dysmorphic Features

Organism: Homo sapiens
Source: Enrichr library GeDiPNet 2023
Set type: genes associated with a disease
Resource: http://gedipnet.bicnirrh.res.in/

Genes (337):
AARS2, ABCC9, ACAN, ACTA1, ACTB, ACTG1, ADCY5, ADGRG1, ADNP, AKT3, ALDH7A1, ALX4, AMER1, ANKRD11, ANOS1, AP4B1, AP4S1, ARID1B, ARID2, ARX, ASPM, ASXL1, ASXL3, ATP13A2, ATP1A3,
ATP6V1B1, ATRX, AUH, AVPR2, B3GALNT2, B4GALNT1, BBS2, BCL11A, BCL11B, BPTF, BRAF, BRAT1, BRCA2, BRPF1, BTD, CACNA1A, CAMTA1, CASK, CASR, CBL, CCDST, CCND2, CDC42, CDK13, CDKL5,
CEP63, CHAMP1, CHD2, CHD4, CHD7, CHD8, CHMP1A, CHRNB2, CHRNG, CIZ1, CLN8, CLTC, CNOT3, COL11A1, COL11A2, COL1A1, COL1A2, COL27A1, COL2A1, COL4A1, COL6A2, COL7A1, COQ4, CPLANE1, CREBBP,
CSF1R, CSNK2A1, CSTB, CTCF, CTNNB1, CUL3, CUL4B, DDX3X, DEAF1, DHCR7, DLG3, DNAH5, DNM1, DNMT3A, DOCK1, DOCK3, DOCK6, DOCK7, DSCAM, DUOX2, DYNC1H1, DYRK1A, EBF3, ECEL1, ECHS1,
EFTUD2, EHMT1, ELN, EP300, ERCC6, ERF, EXOC6B, EYA4, EZH2, FBN1, FBXL4, FGD1, FGFR2, FGFR3, FLG, FLT4, FOXG1, FOXP1, FOXRED1, G6PD, GAA, GABRA1, GABRB3, GALNS, GHSR,
GJA1, GJB2, GJC2, GLE1, GLI2, GNAS, GNAS-AS1, GNPTAB, GPD1, GPT2, GRIN1, GUCY2D, H1-4, H3-3A, HDAC8, HECW2, HNF4A, HNRNPH2, HNRNPK, HNRNPU, HPRT1, IRF2BPL, KANSL1, KCNH2, KCNQ2,
KDM5C, KDM6A, KIF11, KIF7, KMT2A, KMT2D, KMT5B, LAMC3, LIG4, LINC02245, LZTR1, MAGEL2, MAN1B1, MAN2B1, MAP2K1, MCOLN1, MECP2, MED12, MED13L, MEF2C, MEFV, METTL23, MMACHC, MN1, MPZ,
MSL3, MTIF2, MYBPC3, NAGLU, NEB, NEXMIF, NF1, NFIA, NGLY1, NHS, NLGN3, NMNAT2, NOTCH1, NPR2, NR2F2, NSD1, NTRK1, OCA2, ODAD3, OPA1, OSGEP, OTUD6B, OTX2, OXSM, PACS1,
PAFAH1B1, PCDH19, PCGF2, PCNT, PDHA1, PEX6, PGAP3, PHF6, PHF8, PIEZO2, PIGN, PIGQ, PKD1, PKDCC, PLCB4, PLP1, PMM2, PMP22, PNPLA2, POGZ, POMGNT1, POU3F3, PPM1D, PPP2R5D, PQBP1,
PRPS1, PRR12, PTCH1, PTEN, PTPN11, PTRH2, PUF60, PURA, PYCR1, RAB3GAP1, RAD51, RAF1, RAI1, RBFOX2, RBM10, RBPJ, RECQL4, RELN, RIT1, RMND1, RPS6KA3, RYR1, SACS, SASS6, SATB2,
SCN1A, SCN1A-AS1, SCN2A, SCN8A, SETBP1, SETD1A, SETD2, SETD5, SF3B4, SGSH, SHANK2, SHOC2, SIN3A, SKI, SLC16A2, SLC1A4, SLC25A4, SLC2A1, SLC35A2, SLC52A2, SLC52A3, SLC6A1, SLC6A8, SMAD4, SMARCA2,
SMARCB1, SMC1A, SNHG14, SON, SOS1, SOX9, SOX9-AS1, SPART, SPAST, SPNS2, SPRED1, SRCAP, SRD5A3, SRD5A3-AS1, STAG1, SURF1, SYNGAP1, SYT1, TBCE, TBL1XR1, TBX1, TCF20, TCF4, TFAP2A, TGFBR2,
THOC2, THOC6, THRA, TLK2, TMCO1, TMEM138, TMEM151B, TMEM216, TMEM231, TMEM67, TRAPPC6A, TRIO, TRIP12, TRMU, TRPS1, TRPV4, TUBA1A, TUBB, UBE2A, UBE3A, UBE3B, USP9X, VARS2, VAX2, VPS13B,
WAC, WDR26, WDR45, WNT10A, XYLT1, XYLT2, ZBTB18, ZBTB20, ZC4H2, ZEB2, ZMYND11, ZSWIM6
